HIATT-NEU-COOPER NEURODEVELOPMENTAL SYNDROME
Homo sapiens, Rat Genome Database disease ontology annotations

This is a disease characterized by global developmental delay with delayed walking or inability to walk, impaired intellectual development with poor or absent speech, axial hypotonia and dysmorphic facies.

Identifier: DOID:9008002
Synonyms: HINCONS; RALA-related condition
Parent terms: is a intellectual disability; is a Developmental Disabilities
Evidence codes: IAGP association of genotype and phenotype

Genes annotated directly (1):
- RALA (RAS like proto-oncogene A): IAGP from ClinVar; IAGP from OMIM; IAGP from ClinVar PMID:25741868; 1 more
